GO term: mevalonate kinase activity
Species: Gallus gallus
Database: Gene Ontology annotations
Description: Catalysis of the reaction: (R)-mevalonate + ATP = (R)-5-phosphomevalonate + ADP + 2 H+.
Identifier: GO:0004496
Parent terms: is a kinase activity; is a phosphotransferase activity, alcohol group as acceptor
Aspect: molecular function
Evidence codes: IBA biological aspect of ancestor; IEA electronic annotation

Genes annotated directly (1):
- MVK (mevalonate kinase): enables, IEA; IBA
